Organism: Candida parapsilosis CDC317
Source: Gene Ontology annotations
Aspect: molecular function
Evidence codes: IEA electronic annotation

Genes annotated directly (2):
- CPAR2_103500 (RNA-binding protein): enables, IEA
- POP4 (RNase P/RNase MRP complex subunit): enables, IEA

GO term: ribonuclease P RNA binding
Binding to RNA subunit of ribonuclease P.
Identifier: GO:0033204
Synonyms: RNase P RNA binding
Parent terms: is a RNA binding
